PMEL
Homo sapiens, Enrichr library BioPlex 2017

Set type: proteins that physically interact with the named protein or belong to its complex
Resource: http://bioplex.hms.harvard.edu/

Genes (49):
- ABCA3 (ATP binding cassette subfamily A member 3)
- ANTXR1 (ANTXR cell adhesion molecule 1)
- AP3S1 (adaptor related protein complex 3 subunit sigma 1)
- ARL8B (ARF like GTPase 8B)
- ATP2A3 (ATPase sarcoplasmic/endoplasmic reticulum Ca2+ transporting 3)
- CGRRF1 (cell growth regulator with ring finger domain 1)
- CLCN7 (Cl-/H+ antiporter 7)
- CMTM6 (CKLF like MARVEL transmembrane domain containing 6)
- DAGLB (diacylglycerol lipase beta)
- DENND6A (DENN domain containing 6A)
- DNAJC30 (DnaJ heat shock protein family (Hsp40) member C30)
- GK (glycerol kinase)
- GTPBP2 (GTP binding protein 2)
- GUSB (glucuronidase beta)
- HARS2 (histidyl-tRNA synthetase 2, mitochondrial)
- INTS4 (integrator complex subunit 4)
- INTS7 (integrator complex subunit 7)
- MAD2L2 (mitotic arrest deficient 2 like 2)
- MAN1A2 (mannosidase alpha class 1A member 2)
- MFSD12 (major facilitator superfamily domain containing 12)
- MT-ND1 (mitochondrially encoded NADH dehydrogenase 1)
- MTNAP1 (mitochondrial nucleoid associated protein 1)
- NOCT (nocturnin)
- PIGQ (phosphatidylinositol glycan anchor biosynthesis class Q)
- PTPRD (protein tyrosine phosphatase receptor type D)
- RAB39B (RAB39B, member RAS oncogene family)
- RBM15 (RNA binding motif protein 15)
- RDH11 (retinol dehydrogenase 11)
- RETSAT (retinol saturase)
- RPTOR (regulatory associated protein of MTOR complex 1)
- RSPRY1 (ring finger and SPRY domain containing 1)
- SERPINE2 (serpin family E member 2)
- SLC25A6 (solute carrier family 25 member 6)
- SLC26A2 (solute carrier family 26 member 2)
- SLC26A6 (solute carrier family 26 member 6)
- SLC27A6 (solute carrier family 27 member 6)
- SLC30A6 (solute carrier family 30 member 6)
- SLC39A11 (solute carrier family 39 member 11)
- SLC39A3 (solute carrier family 39 member 3)
- SLC67A1 (solute carrier family 67 member 1)
- SNX14 (sorting nexin 14)
- SPDL1 (spindle apparatus coiled-coil protein 1)
- STARD3 (StAR related lipid transfer domain containing 3)
- TMEM39B (transmembrane protein 39B)
- TMTC4 (transmembrane O-mannosyltransferase targeting cadherins 4)
- TPCN1 (two pore segment channel 1)
- TYK2 (tyrosine kinase 2)
- TYW1 (tRNA-yW synthesizing protein 1 homolog)
- ZNF146 (zinc finger protein 146)
